Organism: Homo sapiens
Source: Gene Ontology annotations
Aspect: biological process
Evidence codes: IBA biological aspect of ancestor; IEA electronic annotation

Genes annotated directly (4):
- AMD1 (adenosylmethionine decarboxylase 1): involved in, IEA; IBA
- ODC1 (ornithine decarboxylase 1): involved in, IEA
- SMS: involved in, IEA; IBA
- SRM (spermidine synthase): involved in, IEA

GO term: spermine biosynthetic process
The chemical reactions and pathways resulting in the formation of spermine, a polybasic amine found in human sperm, in ribosomes and in some viruses and involved in nucleic acid packaging.
Identifier: GO:0006597
Synonyms: spermine anabolism; spermine biosynthesis; spermine formation; spermine synthesis
Parent terms: is a polyamine biosynthetic process; is a spermine metabolic process
